MP_ABNORMAL_COCHLEAR_HAIR_CELL_INTER_STEREOCILIAL_LINKS_MORPHOLOGY
Mus musculus, MSigDB 2026.2.Mm, Mammalian Phenotype Ontology

any structural anomaly in the morphologically and biochemically distinct link types that extend between the stereocilia of cochlear hair bundles; link types can be distinguished by their relative sensitivities to treatment with calcium chelators and the protease subtilisin; in the mature mouse cochlea, tip links and horizontal top connectors are the only inter-stereocilial links associated with the hair bundle; ankle links and transient lateral links are both prominent features of developing auditory hair bundles

Exact source: MP:0004577

Members (9):
Adgrv1, Cdh23, Grxcr1, Myo15a, Myo7a, Pcdh15, Ush1c, Ush1g, Whrn
